GO term: riboflavin transmembrane transporter activity
Species: Xenopus laevis
Database: Gene Ontology annotations
Description: Enables the transfer of riboflavin from one side of a membrane to the other. Riboflavin (vitamin B2) is a water-soluble B-complex vitamin, converted in the cell to FMN and FAD, cofactors required for the function of flavoproteins.
Identifier: GO:0032217
Parent terms: is a vitamin transmembrane transporter activity
Aspect: molecular function
Evidence codes: IEA electronic annotation

Genes annotated directly (2):
- scrt2.L (scratch family transcriptional repressor 2 L homeolog): enables, IEA
- slc52a1.L (solute carrier family 52 (riboflavin transporter), member 1 L homeolog): enables, IEA
